# embryonic fibroblast

Organism: Homo sapiens
Source: TISSUES (Jensen lab), knowledge channel; confidence from 1 to 5
Aspect: BrendaTissueOBO

Genes annotated directly: confidence 4, UniProtKB-RC (13):
- ARPC4 (actin related protein 2/3 complex subunit 4)
- ARPC4-TTLL3 (ARPC4-TTLL3 readthrough)
- EIF3E (eukaryotic translation initiation factor 3 subunit E)
- EIF4A1 (eukaryotic translation initiation factor 4A1)
- EIF5A (eukaryotic translation initiation factor 5A)
- HGF (hepatocyte growth factor)
- HPSE (heparanase)
- PHF5A (PHD finger protein 5A)
- RAN (RAN, member RAS oncogene family)
- RPL26 (ribosomal protein L26)
- SUMO1 (small ubiquitin like modifier 1)
- TUBB4B (tubulin beta 4B class IVb)
- UBE2H (ubiquitin conjugating enzyme E2 H)

Identifier: BTO:0004725
Parent terms: is a fibroblast; part of embryo
